Organism: Homo sapiens
Source: Human Phenotype Ontology gene annotations

Genes with this phenotype in their diseases (11):
- NAA10 (N-alpha-acetyltransferase 10, NatA catalytic subunit): Ogden syndrome (OMIM:300855, 3/8)
- USP9X (ubiquitin specific peptidase 9 X-linked): X-linked female restricted facial dysmorphism-short stature-choanal atresia-intellectual disability (ORPHA:480880, occasional)
- CDC42 (cell division cycle 42): Takenouchi-Kosaki syndrome (ORPHA:487796, occasional); Takenouchi-Kosaki syndrome (OMIM:616737)
- TCF4 (transcription factor 4): Pitt-Hopkins syndrome (OMIM:610954, 4/4)
- PDHA1 (pyruvate dehydrogenase E1 subunit alpha 1): pyruvate dehydrogenase E1-alpha deficiency (OMIM:312170)
- SMOC1 (SPARC related modular calcium binding 1): microphthalmia with limb anomalies (OMIM:206920)
- ANKRD17 (ankyrin repeat domain 17): Chopra-Amiel-Gordon syndrome (OMIM:619504, 9/24)
- BRCC3 (BRCA1/BRCA2-containing complex subunit 3): Moyamoya angiopathy-short stature-facial dysmorphism-hypergonadotropic hypogonadism syndrome (ORPHA:280679, occasional)
- BORCS8 (BLOC-1 related complex subunit 8): neurodegeneration, infantile-onset, with optic atrophy and brain abnormalities (OMIM:620987, 1/5)
- SIN3A (SIN3 transcription regulator family member A): chromosome 15q24 deletion syndrome (OMIM:613406)
- CAMTA1 (calmodulin binding transcription activator 1): cerebellar dysfunction with variable cognitive and behavioral abnormalities (OMIM:614756, 1/3)

Phenotype: Flared nostrils
Identifier: HP:0000454
Synonyms: Flared nasal alae
Parent terms: is a Abnormal morphology of the nasal alae
